Set: Somatodendritic compartment
Species: Homo sapiens
Database: Enrichr library Jensen COMPARTMENTS
Set type: proteins located in a subcellular compartment
Resource: http://compartments.jensenlab.org/

Genes (642):
A8K854 ABITRAM ACAD9 ACSL4 ACTN2 ACVRL1 ADA ADAM21 ADCY10 ADCY2 ADCY4 ADCY9 ADNP ADORA1 AGFG1 AGO2 AGRP AIF1 AKAP9 ALCAM ALS2 AMFR AMIGO1 ANG ANK3
ANKS1B ANXA3 APBB1 APOB APOD APOE APP AQP11 ARC ARF4 ARFGEF2 ARG1 ARHGAP32 ARHGAP44 ARHGEF15 ARHGEF2 ARHGEF7 ARRB1 ARRB2 ASAP1 ASCL1 ASIC2 ASS1 ASTN1 ASTN2
ATCAY ATP13A2 ATP1A2 ATP1A3 ATP2B1 ATP2B2 ATP7A ATXN10 ATXN1L AURKA AVP AZIN2 BAIAP2 BECN1 BGLAP BMPR1A BMPR1B BMPR2 BNIP3 BPTF BRD1 BRINP1 BRINP2 BRINP3 BRS3
BSN C4A C4B CACNA1A CACNA1B CACNA1F CAD CALB1 CALCA CAMK2D CAMK2N1 CANX CAPN2 CAPRIN1 CASP5 CCK CCN3 CCR2 CCR4 CDC42 CDK5 CDK5R1 CDKL5 CHL1 CHRM1
CHRM2 CHRM3 CHRNA10 CHRNA3 CHRNA4 CIB1 CIT CLU CNGA3 CNIH2 CNIH3 CNKSR2 CNN3 CNR2 CNTN2 CNTNAP2 CNTNAP4 COBL COMT CPE CPEB1 CPEB3 CPEB4 CPLX1 CPLX2
CPNE5 CPNE6 CPT1C CREB3 CRH CRHBP CRIPT CRTC1 CRYAB CSNK1E CST3 CTNND1 CTNND2 CTSV CTTN CTTNBP2 CX3CR1 CYBA CYBB CYGB CYP17A1 DAB1 DAB2IP DBN1 DBNL
DDC DDN DENND1A DGKI DHODH DICER1 DLG3 DLG4 DNER DNM3 DPYSL2 DPYSL5 DRD2 DRP2 DTNBP1 DVL1 EEF1A2 EFHC1 EFNA2 EIF4A3 ELFN1 ELK1 ELOVL5 ENC1 ENDOG
ENO2 EPHA4 EPHA5 EPHA7 EPHB1 EPHB2 EPHB3 ERMN ERO1A FABP7 FARP1 FBXO2 FBXO31 FEZ1 FGF13 FKBP4 FLNA FLRT1 FMR1 FRMD7 FRMPD4 FUS FXR1 FZD3 GABARAPL1
GABBR1 GABRA2 GABRA5 GABRB1 GAL GCHFR GDPD5 GIP GIPC1 GLRA1 GLRA3 GLRA4 GLRB GLRX2 GLRX3 GLRX5 GLUL GNAI2 GNAO1 GNAQ GNAS GNAT1 GNAZ GNB1 GNB3
GNG13 GNG3 GNRH1 GOPC GOT2 GPER1 GPHN GPM6A GRIA1 GRIA4 GRID2 GRID2IP GRIK2 GRIK3 GRIK5 GRIN1 GRIN3A GRIN3B GRIP1 GRK4 GRM1 GRM2 GRM3 GRM6 GRM7
GSK3B GTF2I HCFC1 HCN1 HCN3 HDAC6 HIP1R HNRNPR HOMER2 HPCA HPN HSP90AA1 HTR1A HTR1B HTR1D HTR1E HTR1F HTR2A HTR2B HTR2C HTR3A HTR5A HTR6 HTR7 HTT
IAPP IFNG IFNGR1 IFT20 IFT52 IFT57 IGF2BP1 IGSF9 IGSF9B IL1RAPL1 IL6ST ILK INHA INPP5F INPP5J ITGA1 ITGA8 ITGB1 ITPKA ITPR3 JPH4 KATNB1 KCNA1 KCNA2 KCNAB1
KCNB1 KCNB2 KCNC1 KCNC2 KCNC3 KCND1 KCND2 KCND3 KCNE3 KCNH1 KCNIP1 KCNIP3 KCNJ11 KCNJ14 KCNJ2 KCNK1 KCNK2 KCNN2 KCNN3 KIF21B KIF5A KIRREL1 KIRREL3 KISS1 KLHL1
KLHL14 KLHL17 KLHL20 KLHL24 KNCN KNDC1 KPNA1 KPNA5 LAMA2 LAMP1 LAMP5 LMTK3 LPAR1 LRFN3 LRIT3 LRP1 LRP4 LRP6 LRP8 LRRC4 LRRK2 LSM1 LYNX1 LZTS1 MAF1
MAGEE1 MAGI2 MAGOHB MAP1B MAP1S MAP2K4 MAPK1 MAPK8IP1 MAPK8IP2 MAPK8IP3 MAPT MAX MBP MCRS1 MINK1 MLPH MME MPDZ MPL MT-ND1 MT3 MTMR2 MTOR MUL1 MYH10
MYL7 MYO10 MYO1D MYO5A NAIP NCDN NCF1 NCS1 NDEL1 NDN NDUFS7 NEURL1 NEUROG1 NF1 NGB NGDN NLGN1 NLGN4X NLRP1 NPFF NPTN NQO1 NR1D1 NRG1 NRGN
NRP1 NRSN1 NRSN2 NRXN1 NSF NSMF NTRK1 NTSR1 NUMA1 OLFM1 OMP OPA1 OPHN1 OPRK1 OPRM1 OR10H1 OR10H2 OR10H3 OR10H4 OR10H5 OR10J5 OR11H4 OR5T2 OR5T3 OR6T1
OSBP2 P2RX3 P2RX4 P2RX7 P2RY1 PAFAH1B1 PAK1 PALM PALMD PAM PARD3 PCDH8 PCSK2 PDE10A PDE11A PDE1A PDE1B PDE9A PDPK1 PDYN PENK PHAX PI4K2A PIAS3 PICALM
PJVK PLCB4 PLK2 PLK3 PLXDC1 PMM1 PMM2 PNOC POLR2M PPARGC1A PPP1CA PPP1CC PPP1R1B PPP1R9A PPP5C PPT1 PREX1 PRKAR2B PRKCG PRKCZ PRSS12 PSD2 PSEN1 PSEN2 PTBP2
PTCH1 PTEN PTK2B PTPRF PTPRK PTPRN PTPRO PURA PVALB RAB17 RAB27A RAB5A RAB8A RAC3 RACK1 RANGAP1 RAP1GAP RAPGEF2 RARA RBFOX3 RBM3 RBM8A RCVRN RELN RET
RGS10 RGS12 RGS14 RGS8 RIC3 RIN1 RPL28 RPLP0 RPS6 RPTOR RRM1 RTN4R RUFY3 S100A5 S100B SACS SAMD4A SARM1 SEMA3A SEPTIN11 SERPINF1 SEZ6 SEZ6L SGCE SHANK1
SHANK2 SHANK3 SHARPIN SHPK SHTN1 SIAH2 SIPA1L1 SIRT2 SKOR1 SLC12A5 SLC17A8 SLC1A3 SLC1A4 SLC25A27 SLC31A1 SLC32A1 SLC38A2 SLC38A7 SLC4A10 SLC4A8 SLC5A7 SLC6A3 SLC8A1 SLC8A2 SLC8A3
SLC9A6 SMN1 SMN2 SMURF1 SNAP47 SNCAIP SNCG SNPH SNX14 SOD1 SORT1 SOS1 SPG11 SPTBN2 SPTBN4 SRCIN1 SRD5A1 SRGAP2 SRI SRR SRSF10 SST STAR STAT1 STAU1
STMN2 STRN STRN3 STRN4 STX3 STX4 SUMO1 SYN1 SYNDIG1 SYNGAP1 SYNPO SYT11 SYT4 SYT5 TAC1 TACR3 TANC1 TAOK2 TBX21 TENM2 TGFB1 TGFB2 TGFB3 TH THY1
TIAM1 TIMP2 TMEM100 TMEM185A TMPRSS3 TMPRSS5 TNFRSF1B TOP1 TP63 TPGS1 TPX2 TRAPPC4 TRIM3 TRIM9 TRPC5 TRPM2 TRPM4 TRPM5 TRPV1 TTLL7 TUBB3 TUBB4A TXN2 UBB UBXN1
UCHL1 UCN UHMK1 UNC5A URI1 VPS16 VTI1A VTI1B WFS1 WLS YKT6 ZDHHC5 ZFYVE27 ZMYND8 ZNF385A ZPR1 ZWINT
